Disease: NEURODEVELOPMENTAL DISORDER WITH HYPOTONIA AND GROSS MOTOR AND SPEECH DELAY
Species: Homo sapiens
Database: Rat Genome Database disease ontology annotations
Description: This disease is an autosomal recessive disorder characterized by severe global developmental delay apparent from infancy. Affected individuals have axial hypotonia and limited ability to walk.
Identifier: DOID:9004263
Synonyms: NEDHMS; UBE4A-RELATED CONDITION
Parent terms: is a Language Development Disorders; is a Muscle Hypotonia; is a Developmental Disabilities
Evidence codes: IAGP association of genotype and phenotype

Genes annotated directly (1):
- UBE4A (ubiquitination factor E4A): IAGP from ClinVar; IAGP from OMIM; IAGP from ClinVar PMID:25741868; 2 more
